Disease: autosomal dominant intellectual developmental disorder 70
Species: Drosophila melanogaster
Database: Alliance of Genome Resources disease annotations
Description: An autosomal dominant intellectual developmental disorder characterized by mild global developmental delay, moderately impaired intellectual disability with speech difficulties, and behavioral abnormalities that has material basis in a specific heterozygous missense mutation (R1740Q) in the SETD2 gene on chromosome 3p21.
Identifier: DOID:0061043
Synonyms: MRD70
Parent terms: is a autosomal dominant intellectual developmental disorder
Evidence codes: IEA electronic annotation

Associated genes (1):
- Set2 (SET domain containing 2): implicated via orthology, IEA based on SETD2 (Hsa)
